# TFAP4 (transcription factor AP-4)

Organism: Homo sapiens
Source: ChEA3 tissue library, lymphatic
Content: genes co-expressed with the factor in samples of this tissue

Co-expressed genes (300):
NRIP2, TRMT2B, ILDR1, PTCD3, CLASRP, GRIN2C, KATNAL2, CNOT3, CCDC154, PPP1R21, CTD-2192J16.17, ELMOD3, CATSPER2, CDAN1, PTPRO, CCDC120, SAFB, DOC2A, SPSB4, NFX1, EFHB, CTD-2369P2.10, TCOF1, KAT8, LRRC56,
CCDC78, KHDC4, PRPH, DAZAP1, CNGB1, ANKZF1, LDB1, VWA2, KLHL30, RUNDC1, PTPN23, ACOXL, LA16C-431H6.6, POLM, ZNF136, PPP6R1, INO80B, E2F5, SLC29A2, HEMK1, ZNF746, GOLGA2P5, ZNF335, LOC102724594, RPS16,
PAN2, ILKAP, PCYT1B, TNNT2, PPP1R3F, RASGRP2, LRRC24, AC008074.1, RPL28, SLC2A11, GFAP, HCN2, RXFP1, PABPN1L, ARMC9, TRAV16, HEXIM2, VASP, RABEPK, GRIK5, TDRD3, MAP1LC3C, RP11-296A16.1, CECR2, BEND5,
TERF2, TTYH1, ZNF414, HPS4, RP5-874C20.8, HHAT, IGHV5-51, SYT5, GFI1B, SECISBP2, ASIP, PRKD2, PPAN, MYL2, EPO, CDC42BPG, ZNF283, DERL3, UBR4, SNAPC3, RP11-497J7.2, ZNF226, ZNF225, CARMIL3, ACAP1,
ZNF439, TH, ZFP82, CEP131, KCNH8, BSPRY, DEFB124, INMT-MINDY4, CIAO3, AMPD1, HAGHL, RP11-2I17.1, MIOS, TUT4, RECQL5, CCDC61, RP11-146E13.5, SAFB2, UPF2, ARPC4-TTLL3, UNC45B, RASGEF1C, TCEANC, RP11-730G20.2, ACIN1,
GLYATL2, GNB3, PFN4, TJAP1, STX4, EFNA3, SGSM3, THOC5, TARBP1, TFAP2E, SPMIP6, CMSS1, FRMPD4, ZNF875, PGC, ANKRD23, IGLV8-61, MREG, DEPDC5, S100A6, ZNF814, PSD, GRIP1, IFNLR1, B4GALNT4,
GKAP1, C10orf95, ZSCAN29, DLGAP3, S100A9, MAP4K2, MTMR14, VPS53, TRAV8-2, UBE2M, RNASEH2B, SUGP1, UBTF, AC007192.4, WDR97, CBFA2T2, METTL21A, FZR1, FUBP1, PLCG1, SNAPC4, ZNF707, MCF2, RASL10B, ZNF587,
DBF4B, CFAP46, ZNF780B, ZNF833P, PLXNA3, TNNI1, TMEM131L, LRSAM1, CHD3, LRRC23, ANXA11, AUP1, ZFP30, AMN1, GTPBP10, ZNF576, RP11-578F21.6, TMEM255A, PTPRN, EVI5L, SMIM5, LETMD1, TRIM11, AQP11, COA1,
SLN, PMF1-BGLAP, RANGAP1, PARP6, FGD2, XPNPEP2, SYN1, PDE6B, TMEM38A, FMNL1, FUS, EVL, NCAPH2, CORO2B, LYG1, DDX24, BEGAIN, XAB2, INTS8, B4GALT7, LPCAT4, EPN1, CAPRIN2, MAPKAPK5, CHERP,
STAG3L5P, MAP3K10, FGF16, ZFP91-CNTF, GON4L, HIVEP3, ZNF852, PPP6R2, TUBD1, SART3, PRMT1, VAV2, TCF3, MYBPC2, ZNF783, ZFP42, LA16C-60H5.7, CHD4, RNF31, TRRAP, PTOV1, TEX264, DNHD1, RBAK, CEP89,
CERS4, USP48, MBD2, KRI1, LENG8, IRF3, ZNF777, TRIM73, C15orf40, TMCO6, PPP1R3E, ZFP37, ZNF143, TBC1D22A, ARHGAP44, FAIM2, FCN3, NCOA5, NOM1, TRIM63, AL590235.1, TFEB, LMTK3, CBFA2T3, MFSD12,
INO80E, STAG3, TMEM131, ZNF653, CTD-2521M24.4, ZNF696, RIC3, C3, TSLIG2, PRCC, VAV1, PIF1, RABEP1, CD81, OVGP1, SPIN2A, LIX1L, CIC, BCAS4, COL28A1, ARHGEF2, SCMH1, TREM2, EIF2D, RNF112
